# apolipoprotein A-I receptor binding

Organism: Sus scrofa
Source: Gene Ontology annotations
Aspect: molecular function
Evidence codes: IBA biological aspect of ancestor; IEA electronic annotation

Binding to an apolipoprotein A-I receptor.

Genes annotated directly (3):
- ABCA12 (ATP binding cassette subfamily A member 12): enables, IBA; IEA
- CDC42 (cell division cycle 42): enables, IEA
- NR1H2 (nuclear receptor subfamily 1 group H member 2): enables, IEA

Identifier: GO:0034191
Parent terms: is a apolipoprotein receptor binding
